Gene set: TG(18:2(9Z,12Z)/22:6(4Z,7Z,10Z,13Z,16Z,19Z)/18:4(6Z,9Z,12Z,15Z))
Species: Homo sapiens
Database: Harmonizome dataset HMDB Metabolites of Enzymes
Link: http://www.hmdb.ca/metabolites/HMDB52825
Set type: metabolite
Association: protein-metabolite associations by manual literature curation
Measurement: association by literature curation

Genes (34):
- CPT2 (carnitine palmitoyltransferase 2)
- LIPE (lipase E, hormone sensitive type)
- CPT1B (carnitine palmitoyltransferase 1B)
- PNPLA4 (patatin like domain 4, phospholipase and triacylglycerol lipase)
- APOA5 (apolipoprotein A5)
- MOGAT3 (monoacylglycerol O-acyltransferase 3)
- APOE (apolipoprotein E)
- PNLIPRP1 (pancreatic lipase related protein 1)
- CD36 (CD36 molecule (CD36 blood group))
- APOA4 (apolipoprotein A4)
- LPL (lipoprotein lipase)
- LIPF (lipase F, gastric type)
- MOGAT1 (monoacylglycerol O-acyltransferase 1)
- P4HB (prolyl 4-hydroxylase subunit beta)
- MTTP (microsomal triglyceride transfer protein)
- PNPLA3 (patatin like domain 3, 1-acylglycerol-3-phosphate O-acyltransferase)
- CPT1A (carnitine palmitoyltransferase 1A)
- CEL (carboxyl ester lipase)
- LIPC (lipase C, hepatic type)
- SLC27A1 (solute carrier family 27 member 1)
- PNLIPRP2 (pancreatic lipase related protein 2 (gene/pseudogene))
- APOC3 (apolipoprotein C3)
- MGLL (monoglyceride lipase)
- MOGAT2 (monoacylglycerol O-acyltransferase 2)
- LIPA (lipase A, lysosomal acid type)
- LIPG (lipase G, endothelial type)
- PNLIP (pancreatic lipase)
- PLB1 (phospholipase B1)
- CES1 (carboxylesterase 1)
- DGAT1 (diacylglycerol O-acyltransferase 1)
- APOB (apolipoprotein B)
- CETP (cholesteryl ester transfer protein)
- APOA1 (apolipoprotein A1)
- DGAT2 (diacylglycerol O-acyltransferase 2)
